GO term: chorismate mutase activity
Species: Arabidopsis thaliana
Database: Gene Ontology annotations
Description: Catalysis of the reaction: chorismate = prephenate.
Identifier: GO:0004106
Parent terms: is a intramolecular transferase activity
Aspect: molecular function
Evidence codes: EXP inferred from experiment; IBA biological aspect of ancestor; IDA direct assay; IEA electronic annotation

Genes annotated directly (3):
- CM1 (chorismate mutase 1): enables, IDA PMID:10564818; IDA PMID:25160622; EXP PMID:8953244; IEA; 1 more
- CM2 (chorismate mutase 2): enables, IDA PMID:10564818; IDA PMID:25160622; EXP PMID:8953244; IEA; 1 more
- CM3 (chorismate mutase 3): enables, IDA PMID:10564818; IDA PMID:25160622; IEA; IBA
